Compound: PD228933
Species: Homo sapiens
Database: Probes & Drugs

Targets (16):
- ALDH1A1 (aldehyde dehydrogenase 1 family member A1): biochemical pActivity 4.65
- AMPC: biochemical pActivity 4.05
- BLM (BLM RecQ like helicase): biochemical pActivity 5.55
- FBXO3 (F-box protein 3): biochemical pActivity 5.45
- FFP: biochemical pActivity 4.3
- GAA (alpha glucosidase): biochemical pActivity 4.8
- KDM4E (lysine demethylase 4E): biochemical pActivity 4.45
- KMT2A (lysine methyltransferase 2A): biochemical pActivity 4.8
- L3MBTL1 (L3MBTL histone methyl-lysine binding protein 1): biochemical pActivity 5.45
- MAPK1 (mitogen-activated protein kinase 1): biochemical pActivity 5.1
- MAPT (microtubule associated protein tau): biochemical pActivity 4.78
- MCL1 (MCL1 apoptosis regulator, BCL2 family member): biochemical pActivity 5.45
- MEN1 (menin 1): biochemical pActivity 4.8
- PLEC (plectin): biochemical pActivity 5.07
- POLB (DNA polymerase beta): biochemical pActivity 5.6
- TGR: biochemical pActivity 4.53
